# familial dyskinesia and facial myokymia

Organism: Homo sapiens
Source: GenCC gene-disease validity submissions

Genes (1):
- ADCY5 (adenylate cyclase 5): moderate (autosomal dominant, Ambry Genetics); supportive (autosomal dominant, Orphanet) PMID:22782511

Identifier: MONDO:0011707
